# positive regulation of endocytosis

Organism: Xenopus laevis
Source: Gene Ontology annotations
Aspect: biological process
Evidence codes: ISS sequence or structural similarity

Any process that activates or increases the frequency, rate or extent of endocytosis.

Genes annotated directly (1):
- cbll1.S (Cbl proto-oncogene-like 1, E3 ubiquitin protein ligase S homeolog): acts upstream of or within, ISS

Further genes annotated to more specific terms (4):
fmr1.L fmr1.S hip1.L myo18a.L

Identifier: GO:0045807
Synonyms: up regulation of endocytosis; up-regulation of endocytosis; upregulation of endocytosis
Parent terms: is a regulation of endocytosis; is a positive regulation of transport; is a positive regulation of cellular component organization
Regulates: positively regulates endocytosis
Child terms with annotated genes: positive regulation of receptor-mediated endocytosis (3); positive regulation of phagocytosis (1)
